Organism: Homo sapiens
Source: Human Phenotype Ontology gene annotations

Genes with this phenotype in their diseases (5):
- TGFBI (transforming growth factor beta induced): Lattice corneal dystrophy type I (ORPHA:98964, occasional)
- CHST6 (carbohydrate sulfotransferase 6): Macular corneal dystrophy (ORPHA:98969, occasional)
- FGFR3 (fibroblast growth factor receptor 3): Lacrimoauriculodentodigital syndrome (ORPHA:2363, occasional)
- FGFR2 (fibroblast growth factor receptor 2): Lacrimoauriculodentodigital syndrome (ORPHA:2363, occasional)
- FGF10 (fibroblast growth factor 10): Lacrimoauriculodentodigital syndrome (ORPHA:2363, occasional)

Phenotype: Decreased corneal sensation
Reduced ability of the cornea to respond to stimulation.
Identifier: HP:0012155
Synonyms: Corneal hypaesthesia; Corneal hypesthesia; Reduced corneal sensation
Parent terms: is a Abnormal eye physiology
